microRNA set: negative regulation of neuron migration
Species: Homo sapiens
Database: miEAA, miRPathDB GO Biological process mature

microRNAs (5):
hsa-miR-125a-5p, hsa-miR-29a-3p, hsa-miR-29b-1-5p, hsa-miR-29b-3p, hsa-miR-410-5p
